# MP_HINDBRAIN_ATROPHY

Organism: Mus musculus
Source: MSigDB 2026.2.Mm, Mammalian Phenotype Ontology

acquired diminution of the size of the hindbrain associated with wasting as from death and reabsorption of cells, diminished cellular proliferation, decreased cellular volume, pressure, ischemia, malnutrition, reduced function or malfunction, or hormonal changes

Members (17):
Cacna1a, Cers1, Clp1, Cntnap1, Dnah5, Elp2, Gnptab, Grid2, Jam3, L1cam, Morc2a, Opa1, Prkab1, Prnp, Smpd1, Tubb4a, Wwox

Exact source: MP:0014184
